PD119507
Homo sapiens, Probes & Drugs

Targets (8):
- BLANDM-1: biochemical pActivity 5.88
- COMT (catechol-O-methyltransferase): biochemical pActivity 4.53
- HSP90AA1 (heat shock protein 90 alpha family class A member 1): biochemical pActivity 5.18
- HSP90AB1 (heat shock protein 90 alpha family class B member 1): biochemical pActivity 5.18
- IDO1 (indoleamine 2,3-dioxygenase 1): biochemical pActivity 5.52; cellular pActivity 5.52
- PSMB5 (proteasome 20S subunit beta 5): cellular pActivity 6.22
- REP: biochemical pActivity 5.69
- TDO2 (tryptophan 2,3-dioxygenase): cellular pActivity 5.3
